Mcrs1
Mus musculus, miEAA, TransmiR Transcription factors precursor

microRNAs (69):
mmu-let-7i mmu-mir-101c mmu-mir-12187 mmu-mir-12188 mmu-mir-12197 mmu-mir-1291 mmu-mir-186 mmu-mir-1893 mmu-mir-1896 mmu-mir-1929 mmu-mir-1930 mmu-mir-1934 mmu-mir-1970b mmu-mir-23b mmu-mir-24-1 mmu-mir-27b mmu-mir-3064 mmu-mir-3066 mmu-mir-3068 mmu-mir-3084-1 mmu-mir-3094 mmu-mir-30c-1 mmu-mir-30e mmu-mir-320 mmu-mir-339
mmu-mir-3473d mmu-mir-3473g mmu-mir-423 mmu-mir-5121 mmu-mir-5619 mmu-mir-6345 mmu-mir-6359 mmu-mir-686 mmu-mir-6897 mmu-mir-6900 mmu-mir-6902 mmu-mir-6903 mmu-mir-6905 mmu-mir-6907 mmu-mir-6910 mmu-mir-6928 mmu-mir-6929 mmu-mir-6933 mmu-mir-6942 mmu-mir-695 mmu-mir-6966 mmu-mir-697 mmu-mir-6970 mmu-mir-6971 mmu-mir-6975
mmu-mir-6984 mmu-mir-6986 mmu-mir-7002 mmu-mir-7006 mmu-mir-7024 mmu-mir-7027 mmu-mir-7033 mmu-mir-7037 mmu-mir-7059 mmu-mir-7065 mmu-mir-7068 mmu-mir-7069 mmu-mir-707 mmu-mir-7070 mmu-mir-7663 mmu-mir-7669 mmu-mir-7674 mmu-mir-8092 mmu-mir-8094
